Transcription factor: ZNF706 (zinc finger protein 706)
Species: Homo sapiens
Database: ChEA3 tissue library, pancreas
Content: genes co-expressed with the factor in samples of this tissue

Co-expressed genes (300):
SMDT1, SPCS1, CMC1, NDUFB6, NBDY, CHCHD5, RNF7, ZBED11, ANAPC11, OCIAD2, SEC61B, NDUFB4, COA5, MRPL53, SMIM26, ACYP2, RP11-195F19.5, RBX1, MRPL34, FMC1, PEX39, POLR2J, CISD3, FDX2, SMIM19,
NDUFAF3, MICOS13, DCTN3, UQCR10, ALKBH7, TIMM13, NUPR2, TRAPPC2B, HMGN3, TTC32, HIGD2A, PIN4, UQCC2, COX5B, CUTA, DMAC1, DEMA1, SERF1A, COX17, MIEN1, GADD45GIP1, COX6C, SMIM20, NDUFA2, RPP21,
CCDC107, TMA7, NDUFB7, SURF1, MRPL54, NFU1, FAM229B, SELENOM, SURF2, SMIM29, C18orf32, C19orf73, HINT2, RP11-49K24.6, PIGP, HINT1, CCR10, UQCR11, RABAC1, DYNLT2B, METTL23, PSENEN, LENG1, COX7A2, ATP5PF,
NDUFB2, MCEE, COA3, WDR83OS, RSPH9, DGUOK, DGCR6, NDUFA7, ATP6V1F, SMIM11, C19orf53, PLGRKT, CEP15, RWDD1, ZSWIM7, KRT10, LAMTOR4, ATOX1, TOMM7, NDUFC1, TCEAL1, CTC-260F20.3, PCP4, MED10, METTL5,
ATG10, LIN7B, RP11-864N7.2, FSCN3, SRI, KGD4, ENY2, POLR2F, LSM7, NDUFS6, DDTL, ATP5F1E, COPS9, ZNG1B, ANKRD39, SLC25A4, SHISAL2B, ARMCX7P, IDNK, TRAPPC6A, DCTN6, ZNF576, MRPS33, SS18L2, MRPL57,
MPLKIP, BOLA3, CTD-2550O8.5, FAM174A, PTS, FAM162A, RPL3P4, NDUFAF8, DDT, DNAJC19, SPDYA, RP11-434D12.1, ABHD14A, CYB5A, PTRH1, A1BG, MPC1, GNG10, LRRC75A, CCDC152, RIPPLY2, HSD17B14, JAGN1, NDUFA11, TSTD3P,
MCMDC2, DNAJC30, VMA22, RP11-111F5.5, SPACA9, PTRHD1, HSCB, SRP19, TMEM42, KIF9, LSM1, LYRM9, MZT2B, ING2, MTCP1, DYNLT1, ATP6V1C2, RP11-558O12.1, RP11-452N17.1, LSM3, PHPT1, MRPL14, CCDC12, CNBD2, MDP1,
BEX2, COMMD1, BBLN, ISCA2, BLOC1S1, TM2D1, UQCC5, C1D, HSD11B1L, RTBDN, HOPX, PET100, MTX2, UQCRQ, NMRK1, MTHFS, ZNG1E, CNTD1, SEM1, UXT, COX16, DNPH1, ATRAID, LSM8, CMTM8,
CHCHD1, ZNF90, NDUFC2, COX7A2L, IAH1, SPINK2, THAP7, RPL17-C18orf32, FAM133DP, OCEL1, ATP6V1G1, CISD1, TMEM160, IFT20, MTLN, MRPS18C, TRAPPC5, RPS19BP1, NDUFAF2, TMEM60, SCGB2A1, LSMEM2, THOC7, NDUFB11, STMP1,
RPL32P34, ATP5F1AP2, MICOS10, PKIB, MORN2, RP11-193E15.4, SWSAP1, SMCO4, LSM6, DPY30, TMEM14A, C12orf57, RNASEH2C, ERLN, COX14, NUDCD2, COX6B1, NKAPL, DAPL1, FXYD2, COMMD5, LAMTOR5, EIF1B, SF3B5, TMBIM4,
CYSTM1, YBEY, CHCHD7, MRPS28, SAP18, SELENOK, POLR2I, SELENOH, TSTD1, EDF1, C8orf76, CAMLG, CHMP2A, IMMP1L, RP11-10D7.5, LRRC74BNL, TCEAL3, ACYP1, HPF1, RTL8B, CDC26, NDUFS4, TMEM35B, TMEM208, VKORC1,
COMMD3, ATP5IF1, MED30, ZNF830, MRPL27, ATP5F1D, TMEM18, COMMD6, FTLP4, RP11-208P4.1, NICOL1, NDUFV2, MTRES1, NAA38, KRT222, MMP24OS, SDSL, MED11, AL592183.1, IMMP2L, ATP6V0E1, SRA1, C1orf122, ORMDL1, RP11-758I14.3
